SRPK1
Homo sapiens, miEAA, miRTarBase mature

microRNAs (34):
- hsa-miR-1252-3p
- hsa-miR-139-5p
- hsa-miR-15a-5p
- hsa-miR-15b-5p
- hsa-miR-16-5p
- hsa-miR-186-5p
- hsa-miR-195-5p
- hsa-miR-1976
- hsa-miR-22-3p
- hsa-miR-3156-5p
- hsa-miR-376a-2-5p
- hsa-miR-376a-5p
- hsa-miR-3922-5p
- hsa-miR-3926
- hsa-miR-3973
- hsa-miR-4753-5p
- hsa-miR-4802-3p
- hsa-miR-548m
- hsa-miR-6077
- hsa-miR-619-3p
- hsa-miR-652-3p
- hsa-miR-6796-3p
- hsa-miR-6881-5p
- hsa-miR-6882-3p
- hsa-miR-6890-5p
- hsa-miR-7-5p
- hsa-miR-7158-5p
- hsa-miR-7851-3p
- hsa-miR-93-5p
- hsa-miR-942-3p
- hsa-miR-95-5p
- hsa-miR-99a-3p
- hsa-miR-99a-5p
- hsa-miR-99b-3p
